Organism: Homo sapiens
Source: miEAA, miRWalk Organs mature

microRNAs (48):
hsa-let-7a-5p, hsa-let-7c-3p, hsa-let-7c-5p, hsa-let-7d-3p, hsa-let-7d-5p, hsa-let-7e-3p, hsa-let-7e-5p, hsa-let-7g-3p, hsa-let-7g-5p, hsa-let-7i-3p, hsa-let-7i-5p, hsa-miR-124-3p, hsa-miR-126-3p, hsa-miR-129-5p, hsa-miR-130b-3p, hsa-miR-135a-5p, hsa-miR-135b-5p, hsa-miR-146a-5p, hsa-miR-148a-3p, hsa-miR-155-5p, hsa-miR-15a-5p, hsa-miR-16-5p, hsa-miR-181a-5p, hsa-miR-181c-5p, hsa-miR-184,
hsa-miR-195-5p, hsa-miR-19b-3p, hsa-miR-20a-5p, hsa-miR-214-3p, hsa-miR-221-3p, hsa-miR-223-3p, hsa-miR-29a-3p, hsa-miR-29b-3p, hsa-miR-31-3p, hsa-miR-31-5p, hsa-miR-320a-3p, hsa-miR-34a-5p, hsa-miR-34b-3p, hsa-miR-34c-5p, hsa-miR-381-3p, hsa-miR-409-3p, hsa-miR-424-5p, hsa-miR-503-5p, hsa-miR-520h, hsa-miR-663a, hsa-miR-9-5p, hsa-miR-92a-3p, hsa-miR-93-5p

microRNA set: Blood
